Organism: Homo sapiens
Source: Harmonizome dataset GO Biological Process Annotations
Set type: biological process
Association: gene-biological process associations from curated gene annotations
Measurement: association by literature curation

Genes (71):
ABI1, ABL1, ACTB, ACTG1, ACTR2, ACTR3, ARPC1A, ARPC2, ARPC3, ARPC5, BAIAP2, BRK1, CD247, CD3G, CDC42, CFL1, CRK, CYFIP2, DOCK1, ELMO1, ELMO2, FCER1G, FCGR1A, FCGR2A, FCGR3A,
FGR, FYN, GRB2, HCK, HSP90AA1, HSP90AB1, ITPR1, ITPR2, ITPR3, LIMK1, LYN, MAPK1, MAPK3, MYH2, MYO10, MYO1C, MYO1G, NCK1, NCKAP1, NCKIPSD, PAK1, PIK3CA, PIK3CB, PIK3R1, PIK3R2,
PLA2G6, PLCG1, PLCG2, PLD2, PLPP4, PRKCD, PRKCE, PTK2, RAC1, SRC, SYK, VAV1, VAV2, VAV3, WAS, WASF2, WASL, WIPF1, WIPF2, WIPF3, YES1

Gene list: fc receptor mediated stimulatory signaling pathway
A series of molecular signals generated as a consequence of a the binding of the Fc portion of an immunoglobulin by an Fc receptor capable of activating or perpetuating an immune response. The Fc portion of an immunoglobulin is its C-terminal constant region. (Gene Ontology, GO_0002431)
Link: http://amigo.geneontology.org/amigo/term/GO:0002431
